microRNA set: regulation of somatic stem cell population maintenance (GO:1904672)
Species: Mus musculus
Database: miEAA, GO Annotations indirect mature

microRNAs (20):
- mmu-let-7c-5p
- mmu-miR-122-5p
- mmu-miR-125b-5p
- mmu-miR-126a-3p
- mmu-miR-126a-5p
- mmu-miR-3078-5p
- mmu-miR-324-5p
- mmu-miR-326-3p
- mmu-miR-449a-5p
- mmu-miR-451a
- mmu-miR-466d-5p
- mmu-miR-466h-5p
- mmu-miR-466i-5p
- mmu-miR-466j
- mmu-miR-466k
- mmu-miR-466l-5p
- mmu-miR-466m-5p
- mmu-miR-466n-5p
- mmu-miR-669m-5p
- mmu-miR-709
